Familial Hyperaldosteronism
Homo sapiens, Enrichr library DisGeNET

Set type: genes associated with a disease
Resource: https://www.disgenet.org

Genes (16):
AGT, CASR, CD44, CYP11B1, CYP11B2, FLNB, FSHR, KCNA3, KCNJ5, LHCGR, PDE11A, POMC, PRKAR1B, REN, S100A6, TSHR
